microRNA set: positive regulation of blood pressure (GO:0045777)
Species: Homo sapiens
Database: miEAA, GO Annotations mature

microRNAs (1):
- hsa-miR-17-5p
